# positive regulation of transport

Organism: Homo sapiens
Source: Harmonizome dataset GO Biological Process Annotations 2025
Set type: biological process
Association: gene-biological process associations from curated gene annotations
Measurement: association by literature curation

Any process that activates or increases the frequency, rate or extent of the directed movement of substances (such as macromolecules, small molecules, ions) into, out of or within a cell, or between cells, by means of some agent such as a transporter or pore. (Gene Ontology, GO_0051050)

Genes (50):
SMPD1, CHCHD10, GPC3, CALY, TNF, SCIN, CEBPB, CHORDC1, CD151, ZNF205, C1D, RHBDD1, SIVA1, SNCA, GSK3B, NR1H3, SYT3, MLC1, LACRT, GSK3A, ANXA2, DLL1, CAPN10, BOK, C2CD5,
FLOT1, DAB2, CHRM1, SGK1, SGK3, CBLL1, DOC2B, SYT9, SPAG5, CLIP3, HIP1R, ACSL3, RXRA, POTEF, NUMA1, SYNGR3, BAK1, APOE, CCL19, DYNC1H1, PLAA, CDH15, INPP5K, TFR2, ANXA1

Link: http://amigo.geneontology.org/amigo/term/GO:0051050
